GO term: 'de novo' pyrimidine nucleobase biosynthetic process
Species: Candida dubliniensis CD36
Database: Gene Ontology annotations
Description: The chemical reactions and pathways resulting in the formation of pyrimidine nucleobases, 1,3-diazine, organic nitrogenous bases, beginning with the synthesis of a pyrimidine ring from simpler precursors.
Identifier: GO:0006207
Synonyms: 'de novo' pyrimidine base anabolism; 'de novo' pyrimidine base biosynthesis; 'de novo' pyrimidine base biosynthetic process; 'de novo' pyrimidine base formation; 'de novo' pyrimidine base synthesis
Parent terms: is a pyrimidine nucleobase biosynthetic process
Aspect: biological process
Evidence codes: IEA electronic annotation

Genes annotated directly (1):
- CPA1 (carbamoyl-phosphate synthase (glutamine-hydrolyzing)): acts upstream of or within, IEA
